Organism: Homo sapiens
Source: DisGeNET, all sources
Class: Neoplastic Process

Score below 0.1, mostly text-mined (13):
- GAPDH (glyceraldehyde-3-phosphate dehydrogenase)
- CDK8 (cyclin dependent kinase 8)
- EGFR (epidermal growth factor receptor)
- ENO1 (enolase 1)
- HDAC1 (histone deacetylase 1)
- IRF3 (interferon regulatory factor 3)
- MMP7 (matrix metallopeptidase 7)
- SP1 (Sp1 transcription factor)
- VEGFA (vascular endothelial growth factor A)
- SMUG1 (single-strand-selective monofunctional uracil-DNA glycosylase 1)
- SAGE1 (sarcoma antigen 1)
- MALAT1 (metastasis associated lung adenocarcinoma transcript 1)
- MIR21 (microRNA 21)

Disease: Stage I Lung Cancer AJCC v7
UMLS: C4521966
